Organism: Mus musculus
Source: Alliance of Genome Resources disease annotations
Evidence codes: IEA electronic annotation

Associated genes (1):
- Scn3a (sodium channel, voltage-gated, type III, alpha): implicated via orthology, IEA based on SCN3A (Hsa)

Disease: developmental and epileptic encephalopathy 62
A developmental and epileptic encephalopathy characterized by onset of refractory seizures in the first weeks or months of life, severe to profound developmental delay, hypotonia, and impaired motor and cognitive development that has material basis in heterozygous mutation in the SCN3A gene on chromosome 2q24.
Identifier: DOID:0080420
Synonyms: DEE62; early infantile epileptic encephalopathy 62; EIEE62; SCN3A-RELATED NEURODEVELOPMENTAL DISORDER
Parent terms: is a early infantile epileptic encephalopathy; is a autosomal dominant disease; is a developmental and epileptic encephalopathy
